GO Biological Process 2018
Organism: Caenorhabditis elegans
Source: WormEnrichr
Each entry lists genes annotated to a Gene Ontology biological process.

male genitalia development (GO:0030539): let-23, smg-4, lin-3, sem-5, smg-1, unc-73
inositol lipid-mediated signaling (GO:0048017): piki-1, unc-54, pifk-1A, age-1, pifk-1B, myo-1, vps-34
TOR signaling (GO:0031929): ruvb-1, mlst-8, nprl-3, sinh-1, daf-15, let-363
cell-cell junction assembly (GO:0007043): dlg-1, let-413, unc-7, tbcd-1, jac-1
regulation of actin filament polymerization (GO:0030833): unc-78, eps-8, vab-19, Y71H2AM.12, unc-73, mig-2, unc-60, lev-11
positive regulation of autophagosome assembly (GO:2000786): atg-7, rsks-1, unc-26, inpp-1, lgg-1, rbg-1
polarity specification of proximal/distal axis (GO:0010085): lin-17, wrm-1, lin-18, lit-1, pop-1, sys-1
negative regulation of meiotic cell cycle (GO:0051447): lip-1, oma-2, oma-1, wee-1.3, met-2
muscle cell fate specification (GO:0042694): mls-1, mom-4, pha-2, lit-1, tbx-35, ceh-51, tbx-2
phagolysosome assembly involved in apoptotic cell clearance (GO:0090387): rab-14, vps-18, unc-108, lst-4, snx-1, rab-7, ccz-1, snx-6
semaphorin-plexin signaling pathway (GO:0071526): mab-20, fln-1, smp-2, plx-2, smp-1
regulation of mitotic sister chromatid separation (GO:0010965): apc-17, rod-1, ndc-80, npp-5, knl-3, apc-1, mdf-1, spdl-1
protein acetylation (GO:0006473): Y38A10A.7, natc-1, mec-17, daf-31, atat-2
mitochondrial electron transport, succinate to ubiquinone (GO:0006121): sdha-2, Y57A10A.29, sdha-1, mev-1, sdhd-1
positive regulation of lipid storage (GO:0010884): mgl-1, sbp-1, mgl-3, tmem-135, tpp-2
regulation of canonical Wnt signaling pathway (GO:0060828): unc-37, sfrp-1, mig-21, apr-1, mig-1
positive regulation of axon guidance (GO:1902669): unc-53, mnm-2, egl-20, mom-5, lin-18, cwn-1, rig-6, mig-1
regulation of potassium ion transport (GO:0043266): mps-2, mps-3, mps-4, mps-1, sup-10, unc-93
telomere maintenance via telomerase (GO:0007004): trt-1, smg-7, smg-6, mrt-2, mrt-1, rpa-1, rad-50
positive regulation of smooth muscle contraction (GO:0045987): pat-3, pat-4, ser-5, unc-112, stim-1, msp-77, msp-38
inositol phosphate dephosphorylation (GO:0046855): C01B10.3, ocrl-1, unc-26, inpp-1, ttx-7, ipp-5, inpp-5K, mtm-3
citrate transport (GO:0015746): B0285.6, Y37B11A.3, nac-1, nac-3, K11H3.3, nac-2
regulation of dorsal/ventral axon guidance (GO:1905815): ncx-9, unc-6, rpm-1, clec-38, unc-40
deadenylation-dependent decapping of nuclear-transcribed mRNA (GO:0000290): dcap-1, dcap-2, dcs-1, panl-3, patr-1, lsm-1
positive regulation of fatty acid metabolic process (GO:0045923): dbt-1, bckd-1B, paqr-2, nhr-80, paqr-1
protein localization to nuclear envelope (GO:0090435): npp-2, npp-1, npp-6, npp-8, npp-10
regulation of exit from mitosis (GO:0007096): egl-46, cdc-14, egl-44, npp-19, npp-7, npp-8
UDP-N-acetylglucosamine biosynthetic process (GO:0006048): gna-2, pgm-3, C36A4.4, ogt-1, gna-1, T03F6.3
proton transport (GO:0015992): vha-12, vha-2, pept-3, vha-1, vha-10
sensory perception of mechanical stimulus (GO:0050954): unc-97, osm-6, pkc-1, mec-7, lin-10
muscle cell fate commitment (GO:0042693): mls-1, mom-4, pha-2, pal-1, lit-1, tbx-35, ceh-51, tbx-2
regulation of meiotic cell cycle process involved in oocyte maturation (GO:1903538): T12E12.6, Y67D8C.9, pam-1, oma-2, T16G12.1, oma-1, wee-1.3, fem-3
positive regulation of sarcomere organization (GO:0060298): unc-22, pat-3, pat-4, unc-89, pat-6, unc-15, cpna-1
muscle thin filament assembly (GO:0071689): unc-78, pfn-2, pfn-3, unc-60, unc-94
response to calcium ion (GO:0051592): nra-1, pmr-1, cpna-3, cpna-5, cpna-4, gem-4
regulation of mitotic spindle elongation (GO:0032888): ppk-1, atx-2, efa-6, csnk-1, bmk-1
ephrin receptor signaling pathway (GO:0048013): vab-2, efn-4, stam-1, efn-3, efn-2
protein import into peroxisome matrix (GO:0016558): prx-6, prx-5, prx-13, prx-14, prx-1, prx-12, C32D5.11
protein localization to postsynaptic membrane (GO:1903539): unc-11, snx-1, rab-6.2, vps-4, rme-8, vps-35
regulation of AMPA receptor activity (GO:2000311): stg-2, stg-1, usp-46, cni-1, rab-6.2
